Organism: Sus scrofa
Source: Gene Ontology annotations
Aspect: biological process
Evidence codes: IEA electronic annotation; ISS sequence or structural similarity

Genes annotated directly (1):
- USP37 (ubiquitin specific peptidase 37): involved in, IEA; ISS

Genes annotated directly: involved in, IEA (10):
- OTUB2 (OTU deubiquitinase, ubiquitin aldehyde binding 2)
- OTUD3 (OTU deubiquitinase 3)
- OTUD4 (OTU deubiquitinase 4)
- OTUD6A (OTU deubiquitinase 6A)
- OTUD7A (OTU deubiquitinase 7A)
- OTUD7B (OTU deubiquitinase 7B)
- TNFAIP3 (TNF alpha induced protein 3)
- USP30 (ubiquitin specific peptidase 30)
- VCPIP1 (valosin containing protein interacting protein 1)
- YOD1 (YOD1 deubiquitinase)

GO term: protein K11-linked deubiquitination
A protein deubiquitination process in which a K11-linked ubiquitin chain, i.e. a polymer of ubiquitin formed by linkages between lysine residues at position 11 of the ubiquitin monomers, is removed from a protein.
Identifier: GO:0035871
Synonyms: protein K11-linked deubiquitinylation; protein K11-linked deubiquitylation
Parent terms: is a protein deubiquitination
